DDIT3 (DNA damage inducible transcript 3)
Homo sapiens, ChEA3 tissue library, retina

Content: genes co-expressed with the factor in samples of this tissue

Co-expressed genes (300):
TCEA1, UBC, EIF1, ZNF204P, SPIRE1, PET117, RPL23AP97, KSR1, CNN2P3, HERPUD1, CTC-338M12.13, ZNF274, AC007919.18, RRAGD, HSF4, TMEM38B, MTM1, RP5-875O13.7, TRIM39, RP11-54D18.2, TCEA1P2, UCP1, CGRRF1, CANX, EIF4A2P3,
ATF4, CLIP4, RPL7P1, CFAP126, BMS1P3, CNBD1, AC104843.3, SBDS, RP11-345J13.1, IFRD1, SOWAHB, ADRA2B, DNAJB9, PLIN2, CTD-2073O6.1, GFPT1, SNX2, PLA2G12A, ARMC10P1, AMD1, RAB3GAP1, PNPLA5, VEGFA, SNRPFP1, RP11-876N24.1,
CCPG1, SARAF, AC079776.4, FAM8A6P, HSPA13, TDRD3, ARFGEF2, CTD-3214H19.4, SARS1, RP1-241P17.4, RP13-33H18.1, RPL7P10, RPS27P14, RP11-61N20.3, CNBP, ERICH2, AC015688.3, KB-1183D5.16, RP11-959F10.6, HSPA9, TXNP4, PTENP1, RP11-403P14.1, GUCY2EP, TXLNG,
TMEM167B, PAQR6, RPL3P2, SNRPEP2, RP11-350D17.3, ANKMY2, BCAS2, S100A7, SNHG32, KCMF1, TRIB3, AKTIP, ITLN1, HMGCS2, RP11-371A22.1, SBDSP1, SEPHS2, XCL1, RP11-34P1.2, EMC2, SLC30A1, UNC5CL, FAM133DP, EEF1GP1, AC007325.3,
AC023491.1, RGPD1, CCDC47, RP11-85G20.2, RP11-665C16.9, ZFAND1, ACAD11, XPOT, RBM18, HSPA5, RP13-444K19.1, DARS1, ATP6V1C1, TSPYL2, RP11-796G6.1, EIF3IP1, OSER1, RP11-392A14.9, RNF19A, RP11-697E2.6, ST13P6, ZNF174, PDHX, RPL22P18, ACSL1,
TVP23B, STK24P1, LINC01556, SOX5P1, CCDC13, RPL36AP15, ARFGAP3, TAF7, STEEP1, PDK4, PARL, AARS1, VTI1B, RNASEH1P1, RP11-707G14.8, ZCCHC7, CEBPG, NEDD8-MDP1, MYL7, AC104534.3, ERO1A, FBXO33, EEF1A1P1, RPL7P27, SLC25A5P1,
RPL7P20, PCNP, XPOTP1, EGR2, SEC62, AHCYL1, RHOQ, VN1R90P, AC226119.4, SEC23B, UVRAG, DNAJC25, CAB39L, AC005251.3, RAB11AP1, MRPS36P1, SPART, DNAJB2, RP11-283C24.2, EIF1B, RFK, FBXW11, RPL23AP24, EBAG9, AC092106.1,
BMS1P10, RP11-356O24.1, MLF1, ACBD3, AL590762.6, MIGA1, RP11-307E17.11, RP11-256G5.1, AC093106.6, MERTK, GPR107, ZRSR2, RHCE, PCDHA12, NOL3, NARS1, RP11-63K6.4, NOAZFP, C19orf38, MESTP2, PPT1, RPL23AP96, ESCO1, NACA3P, SPCS2P4,
FAM47E-STBD1, XBP1, ARRDC4, RP11-413E6.11, CFAP53, SENP2, PSAP, SEC63, CTD-2574D22.6, TERF1P4, SRXN1, GZF1, CYP1A1, SYF2, ATF3, ZNF263, SLC25A26, HHATL, OR6E1P, CMTM4, FBXO34, BEX2, ZFAND2A, HAX1, TVP23C-CDRT4,
OSGIN2, RP11-692N5.2, GCC1, GHITM, POTEE, SLU7, NF1P8, RP4-607J2.1, RP11-42D20.1, RAB39B, UCMA, EGFL6, TBC1D15, NPM1P32, PREPL, CILP2, DNAJA2, PPP1R15A, RAD1P2, HADHB, RP11-247I13.3, CCDC110, TMEM268, AC007365.4, PRKAB2,
GADD45A, TBC1D3I, PCGF1, EIF4BP7, TMF1, TPT1P6, RWDD2A, RP11-64K12.1, KLHL15, CD24P4, C2orf72, CSDE1, RPL7AP25, ANAPC16, UBAP1, BLOC1S5-TXNDC5, RPL7AP7, ST13, MIA-RAB4B, AIMP1, RRM2B, USP32, ALG2, PTHLH, CFAP96,
CLCN3, C2orf69, ATP5F1EP2, CCDC28A, SESN2, CTB-147C22.3, PSMD10, DUSP5, ZNF569, LYRM1, CREG1, LSM14A, AMZ2, ZNF468, RP11-63P12.2, RPS20P14, NAP1L1P3, SPTY2D1, RP9P, ARFGEF3, RP11-188I24.1, RBMXP1, CUTC, ARL1, CH17-478G19.2
